Organism: Homo sapiens
Source: Enrichr library PhenGenI Association 2021
Set type: genes mapped to variants associated with a trait
Resource: https://www.ncbi.nlm.nih.gov/gap/phegeni

Genes (13):
- AGPAT1 (1-acylglycerol-3-phosphate O-acyltransferase 1)
- BET1 (Bet1 golgi vesicular membrane trafficking protein)
- CACNA1B (calcium voltage-gated channel subunit alpha1 B)
- COL1A2 (collagen type I alpha 2 chain)
- GRIA1 (glutamate ionotropic receptor AMPA type subunit 1)
- HLA-DRB1 (major histocompatibility complex, class II, DR beta 1)
- LOC100507547 (uncharacterized LOC100507547)
- LOC101928786 (uncharacterized LOC101928786)
- MIS12 (MIS12 kinetochore complex component)
- NFATC2 (nuclear factor of activated T cells 2)
- PPT2 (palmitoyl-protein thioesterase 2)
- PPT2-EGFL8 (PPT2-EGFL8 readthrough (NMD candidate))
- SORCS1 (sortilin related VPS10 domain containing receptor 1)

Set: Asparaginase
